Disease: congenital hereditary endothelial dystrophy of cornea
Species: Danio rerio
Database: Alliance of Genome Resources disease annotations
Description: A corneal endothelial dystrophy that has material basis in homozygous or compound heterozygous mutation in the SLC4A11 gene, which encodes a sodium borate cotransporter, on chromosome 20p13 and is characterized by thickening and opacification of the cornea, altered morphology of the endothelium, and secretion of an abnormal collagenous layer at the Descemet membrane.
Identifier: DOID:0060649
Synonyms: CHED; CHED2; congenital hereditary endothelial dystrophy of the cornea; corneal dystrophy, congenital hereditary endothelial; corneal endothelial dystrophy 2; corneal endothelial dystrophy 2, autosomal recessive
Parent terms: is a autosomal recessive disease; is a corneal endothelial dystrophy; is a physical disorder
Evidence codes: IEA electronic annotation

Associated genes (1):
- slc4a11 (solute carrier family 4 member 11): implicated via orthology, IEA based on SLC4A11 (Hsa), Slc4a11 (Mmu)
